GO0034612 response to tumor necrosis factor
Homo sapiens, miEAA, miRWalk GO mature

microRNAs (43):
- hsa-miR-92a-3p
- hsa-miR-17-5p
- hsa-miR-375-3p
- hsa-miR-126-5p
- hsa-miR-451a
- hsa-miR-192-5p
- hsa-miR-373-3p
- hsa-miR-138-5p
- hsa-miR-16-5p
- hsa-miR-24-3p
- hsa-miR-155-5p
- hsa-miR-128-3p
- hsa-miR-221-3p
- hsa-miR-335-5p
- hsa-miR-877-3p
- hsa-miR-877-5p
- hsa-miR-98-5p
- hsa-miR-31-5p
- hsa-miR-26b-5p
- hsa-miR-484
- hsa-miR-17-3p
- hsa-miR-1256
- hsa-miR-135a-5p
- hsa-miR-1-3p
- hsa-miR-126-3p
- hsa-miR-10a-5p
- hsa-miR-103a-3p
- hsa-miR-30d-5p
- hsa-miR-23a-3p
- hsa-miR-204-5p
- hsa-miR-215-5p
- hsa-miR-122-5p
- hsa-miR-19b-1-5p
- hsa-miR-18a-5p
- hsa-miR-196a-5p
- hsa-miR-338-3p
- hsa-miR-21-5p
- hsa-miR-183-5p
- hsa-miR-744-5p
- hsa-let-7a-5p
- hsa-miR-222-3p
- hsa-miR-195-5p
- hsa-miR-124-3p
